# Muller cells, Retina

Organism: Macaca fascicularis
Source: singleCellBase
Tissue: Retina

Markers, PMID 30712875 (8):
- APOE (apolipoprotein E)
- CLU (clusterin)
- CRABP1 (cellular retinoic acid binding protein 1)
- CRYM (crystallin mu)
- DKK3 (dickkopf WNT signaling pathway inhibitor 3)
- GLUL (glutamate-ammonia ligase)
- RLBP1 (retinaldehyde binding protein 1)
- SLC1A3 (solute carrier family 1 member 3)

Subtypes: Muller glia cells
Papers: Molecular Classification and Comparative Taxonomics of Foveal and Peripheral Cells in Primate Retina
